# G80966KZ

Organism: Homo sapiens
Source: Harmonizome dataset GlyGen Glycosylated Proteins
Set type: glycan
Association: protein-ligand (chemical) associations curated from protein association studies
Measurement: association by literature curation

Genes (33):
- ACE2 (angiotensin converting enzyme 2)
- ARSA (arylsulfatase A)
- BACE1 (beta-secretase 1)
- C3 (complement C3)
- CD14 (CD14 molecule)
- CD2 (CD2 molecule)
- CD59 (CD59 molecule (CD59 blood group))
- EFNA1 (ephrin A1)
- EGFR (epidermal growth factor receptor)
- F3 (coagulation factor III, tissue factor)
- HSP90B1 (heat shock protein 90 beta family member 1)
- IFNG (interferon gamma)
- IGHA1 (immunoglobulin heavy constant alpha 1)
- IGHD (immunoglobulin heavy constant delta)
- IGHE (immunoglobulin heavy constant epsilon)
- IGHG3 (immunoglobulin heavy constant gamma 3 (G3m marker))
- IGHM (immunoglobulin heavy constant mu)
- ITGA5 (integrin subunit alpha 5)
- ITGB1 (integrin subunit beta 1)
- ITIH4 (inter-alpha-trypsin inhibitor heavy chain 4)
- LAMP1 (lysosome associated membrane protein 1)
- LGALS3BP (galectin 3 binding protein)
- LGMN (legumain)
- LPO (lactoperoxidase)
- LTF (lactotransferrin)
- MFGE8 (milk fat globule EGF and factor V/VIII domain containing)
- MPO (myeloperoxidase)
- NAGA (alpha-N-acetylgalactosaminidase)
- PIGR (polymeric immunoglobulin receptor)
- PLAT (plasminogen activator, tissue type)
- PSAP (prosaposin)
- TNC (tenascin C)
- UMOD (uromodulin)

Link: https://glygen.org/glycan/G80966KZ
